hyperosmotic stress resistance: increased (lithium chloride)
Candida albicans SC5314, Candida Genome Database phenotype annotations

Parent terms: is a hyperosmotic stress resistance: increased

Genes whose perturbation gives this phenotype (1):
- SKY1: null, homozygous diploid, classical genetics PMID:35601106
